AS9
Caenorhabditis elegans, WormBase anatomy annotations

Ventral cord motor neuron, innervates dorsal muscles, no ventral counterpart

Identifier: WBbt:0003907
Parent terms: is a ventral cord neuron; is a AS neuron

Genes expressed here (12):
- ace-2 (Carboxylic ester hydrolase): WBPaper00049020
- cho-1 (High-affinity choline transporter 1): WBPaper00049020 | enriched, WBPaper00061651
- coq-8 (Atypical kinase coq-8, mitochondrial): WBPaper00027036
- lin-39 (Homeobox protein lin-39): WBPaper00059042 | enriched, WBPaper00061651
- lin-41 (Protein lin-41): WBPaper00061922
- mab-5 (Homeobox protein mab-5): WBPaper00060123; WBPaper00062521 | enriched, WBPaper00066550
- unc-17 (Vesicular acetylcholine transporter unc-17): WBPaper00049020 | enriched, WBPaper00061651
- unc-53 (Adapter protein unc-53;Calponin-homology (CH) domain-containing protein): WBPaper00005353 | enriched, WBPaper00061651
- unc-55 (Nuclear hormone receptor unc-55): WBPaper00041941
- unc-62 (Homeobox protein unc-62): WBPaper00060123 | enriched, WBPaper00061651
- unc-8 (Degenerin unc-8): WBPaper00060815
- zag-1 (Zinc finger E-box-binding homeobox protein zag-1): WBPaper00060123 | enriched, WBPaper00066550

Genes expressed here: WBPaper00060123 (18):
- ceh-100 (Homeobox domain-containing protein)
- ceh-18 (Homeobox protein ceh-18;POU domain protein)
- ceh-20 (Homeobox protein ceh-20)
- ceh-21 (Homeobox protein ceh-21)
- ceh-30 (Homeobox protein ceh-30)
- ceh-38 (Homeobox protein ceh-38;One cut domain family member)
- ceh-39 (Homeobox protein ceh-39)
- ceh-41 (Homeobox domain-containing protein)
- ceh-44 (Homeobox protein cut-like ceh-44)
- ceh-48 (One cut domain family member)
- ceh-58 (Homeobox domain-containing protein)
- ceh-74 (Homeobox domain-containing protein)
- ceh-82 (Homeobox domain-containing protein)
- ceh-88 (Homeobox domain-containing protein)
- ceh-89 (Homeodomain-only protein)
- nsy-7 (Transcription factor nsy-7)
- unc-4 (Homeobox protein unc-4)
- zfh-2 (Zinc Finger and Homeobox;Zinc finger homeobox protein 4;Zinc finger protein)

Genes expressed here: enriched, WBPaper00061651 (72):
- odr-2 (Homolog of Odr-2 (Two);Protein quiver;Protein sleepless)
- twk-13 (Potassium channel domain-containing protein)
- cle-1 (Collagen alpha-1(XVIII) chain;Endostatin domain-containing protein;Fibronectin type-III domain-containing protein)
- unc-3 (Transcription factor unc-3)
- exc-7 (RRM domain-containing protein)
- F22F1.2 (non-specific serine/threonine protein kinase)
- W05E10.5 (GATA zinc finger domain-containing protein 14-like)
- sup-1 (Protein SUP-1)
- lfi-1 (Rootletin-like coiled-coil domain-containing protein)
- F53F8.6 (uncharacterized protein)
- tba-1 (Tubulin alpha chain)
- unc-80 (Protein unc-80)
- lep-5 (ncRNA)
- F57A8.1 (Protein TSSC4)
- mab-9 (T-box protein 12)
- eat-6 (Sodium/potassium-transporting ATPase subunit alpha)
- spc-1 (Spectrin alpha chain)
- twk-30 (Fibronectin type-III domain-containing protein)
- snt-1 (C2 domain-containing protein;Synaptotagmin-1)
- ZK742.6 (uncharacterized protein)
- unc-44 (AO66 ankyrin;Ankyrin-2;Trans-sialidase;UNC-44;ZU5 domain-containing protein)
- tsp-7 (Tetraspanin)
- cpna-5 (Copine family protein 5)
- linc-25 (ncRNA)
- rrn-3.1 (26S ribosomal RNA)
- tpan-1 (Antitoxin)
- rab-3 (Ras-related protein Rab-3)
- C13A2.12 (Trichohyalin)
- ZK757.2 (uncharacterized protein)
- cmd-1 (Calmodulin;EF-hand domain-containing protein)
- acr-2 (Acetylcholine receptor subunit beta-type acr-2)
- sng-1 (Synaptogyrin homolog 1)
- ND6 (NADH dehydrogenase subunit 6)
- unc-54 (Myosin-4)
- aqp-2 (Aquaporin-9)
- his-24 (Histone 24)
- C26D10.6 (G protein)
- K09F6.10 (DNA-directed DNA polymerase)
- unc-70 (Spectrin beta chain)
- Y53F4B.45 (ncRNA)
- F43C9.2 (Calmodulin;EF-hand domain-containing protein)
- zzz-1 (G-protein coupled receptors family 1 profile domain-containing protein)
- K09E4.4 (Alpha-N-acetylglucosaminidase)
- rol-6 (Cuticle collagen rol-6)
- lin-42 (PAS domain-containing protein;Period protein homolog lin-42)
- frm-1 (Moesin/ezrin/radixin homolog 1)
- K09F6.13 (Nuclear receptor domain-containing protein)
- K07C11.7 (Calcineurin-like phosphoesterase domain-containing protein;UPF0046 protein K07C11.7)
- zyx-1 (Zyxin)
- K09F6.9 (Major sperm protein)
- tbb-2 (Tubulin beta-2 chain)
- unc-77 (Sodium leak channel NALCN)
- madd-4 (Protein madd-4)
- acr-14 (AcetylCholine Receptor)
- gpd-2 (Glyceraldehyde-3-phosphate dehydrogenase 2)
- nlr-1 (Neurexin like receptor 1)
- hecw-1 (E3 ubiquitin-protein ligase hecw-1)
- his-62 (putative histone H2B 4)
- F46C5.2 (uncharacterized protein)
- sax-7 (Fibronectin type-III domain-containing protein;Neuroglian)
- hil-2 (Histone H1.2)
- lron-14 (eLRR (extracellular Leucine-Rich Repeat) ONly)
- lntl-1 (LIN-24 (Twenty-four) Like)
- F38B6.6 (Protein O-mannosyl-transferase F38B6.6)
- elt-1 (GATA-type domain-containing protein;Transcription factor elt-1)
- F28E10.1 (BZIP_Maf domain-containing protein;Flocculation protein FLO11-like;IF rod domain-containing protein;Muscle M-line assembly protein unc-89;Titin;Titin-like;Transposase)
- T10B5.4 (N-acetyltransferase domain-containing protein;aralkylamine N-acetyltransferase)
- F13E9.11 (uncharacterized protein)
- gbb-2 (Gamma-aminobutyric acid type B receptor subunit 2)
- oig-5 (Ig-like domain-containing protein)
- twk-43 (Potassium channel domain-containing protein)
- rplp-0 (Large ribosomal subunit protein uL10)

Genes expressed here: enriched, WBPaper00061651; WBPaper00066550 (9):
- acs-2 (Medium-chain acyl-CoA ligase ACSF2, mitochondrial)
- C08G9.1 (Activin_recp domain-containing protein)
- F47D12.3 (BTB/POZ domain-containing protein)
- mig-1 (Frizzled-4)
- nlp-21 (Neuropeptide-Like Protein)
- nlp-9 (Neuropeptide-Like Protein)
- npr-2 (G-protein coupled receptors family 1 profile domain-containing protein)
- nssp-78 (Accessory protein 7b;Zf-C5HC2 domain-containing protein)
- twk-7 (TWiK family of potassium channels protein 7)

Genes expressed here: enriched, WBPaper00066550 (71):
lin-17, acr-20, npr-30, unc-13, Y119C1B.3, T24F1.4, smp-1, frpr-21, let-756, lis-1, cest-19, lron-3, casy-1, hsp-25, mig-15, abts-3, syg-2, nlp-7, T07F12.4, ZK622.5, F46C5.4, nssp-57, ZK673.11, gopc-1, R07D5.2,
bar-1, nep-21, insc-1, unc-5, ccep-135, nlp-11, inx-1, mec-12, T28D6.5, seb-3, DH11.5, R10E11.5, Y47D3B.12, F54F12.2, kvs-1, F09F9.5, lgc-47, rmd-2, T13H5.1, lmd-3, rfip-1, tig-2, F15G9.6, Y47A7.2, rhgf-2,
lim-9, dmsr-1, T19C3.3, T03G6.3, F42C5.9, pry-1, lgc-39, nanp-1, twf-2, ZK1073.2, F31F7.2, lgc-4, jnk-1, sto-6, cal-2, F54E4.4, gnrr-2, gtnt-51, ser-6, tns-1, ZK652.8
